Organism: Homo sapiens
Source: Probes & Drugs

Targets (6):
- CYP2C19 (cytochrome P450 family 2 subfamily C member 19): biochemical pActivity 4.85
- KDM4E (lysine demethylase 4E): biochemical pActivity 4.4
- SMN1 (survival of motor neuron 1, telomeric): biochemical pActivity 4.75
- AMPC: biochemical pActivity 5.05
- CYP2C9 (cytochrome P450 family 2 subfamily C member 9): biochemical pActivity 4.9
- CYP1A2 (cytochrome P450 family 1 subfamily A member 2): biochemical pActivity 6.5

Compound: PD233247
